Organism: Drosophila melanogaster
Source: FlyBase phenotype annotations (phenotypic class, or the anatomical structure affected)

Genes whose perturbation gives this phenotype (12):
- bam (bag of marbles): bam<Δ86> (increased number) PMID:19556547
- chb (chromosome bows): chb<6> PMID:12538517
- fu (fused): fu<52> (increased number) PMID:16516445; fu<1> (increased number) PMID:16516445; fu<50> (increased number) PMID:16516445; 1 more
- hts (hu li tai shao): hts<1> PMID:17327273
- Lis-1 (Lissencephaly-1): Lis-1<G10.14> (female) PMID:10498683; Lis-1<G10.14> (germline clone) PMID:21041636; Lis-1<D> (germline clone) PMID:21041636
- mtrm (matrimony): mtrm<126>
- nanos (nanos): nanos<18> PMID:10101171; nanos<53> PMID:10101171
- piwi (P-element induced wimpy testis): piwi<1> (non-rescuable maternal effect) PMID:9851978
- sno (strawberry notch): sno<71e3> (heat sensitive) PMID:8287794
- Su(var)2-1 (Suppressor of variegation 2-1): Su(var)2-1<ova-1> PMID:30648969
- Sxl (Sex lethal): Sxl<f2> PMID:25521289; Sxl<f18> PMID:25521289
- zpg (zero population growth): zpg<unspecified> PMID:14660550

Phenotype: cystoblast
Female germline cell which is the daughter of a female germline stem cell. It is found in region 1 of the germarium. It divides four times to give rise to 16 daughter cyst cells, which together form a germline cyst. Division is through a cleavage-like process, with the daughter cells being smaller than the parent cystoblast.
Identifier: FBbt:00004876
Parent terms: is a female germline cell; part of germarium
